Organism: Mus musculus
Source: Gene Ontology annotations
Aspect: molecular function
Evidence codes: IBA biological aspect of ancestor; IEA electronic annotation; ISO sequence orthology

Genes annotated directly (1):
- Hsd11b2: enables, IBA; IEA; ISO

GO term: 11-beta-hydroxysteroid dehydrogenase (NAD+) activity
Catalysis of the reaction: an 11-beta-hydroxysteroid + NAD+ = an 11-oxosteroid + NADH + H+.
Identifier: GO:0070523
Parent terms: is a steroid dehydrogenase activity, acting on the CH-OH group of donors, NAD or NADP as acceptor
